Cell type: Macrophage, Pancreas, Pancreatic Cancer
Species: Mus musculus
Database: CellMarker 2.0
Cell Ontology: CL:0000235
Papers: Extrinsic KRAS Signaling Shapes the Pancreatic Microenvironment Through Fibroblast Reprogramming. Cellular and molecular gastroenterology and hepatology 2022 (PMID 35245687)
Tissue: Pancreas
Condition: Pancreatic Cancer

Marker genes (6):
- Itgam (integrin alpha M): experiment (PMID 35245687)
- Adgre1 (adhesion G protein-coupled receptor E1): reported as F4/80; experiment (PMID 35245687)
- Ccr1 (C-C motif chemokine receptor 1): experiment (PMID 35245687)
- Ptprc (protein tyrosine phosphatase receptor type C): experiment (PMID 35245687)
- Arg1 (arginase, liver): experiment (PMID 35245687)
- F480: experiment (PMID 35245687)
